Transcription factor: POGK (pogo transposable element derived with KRAB domain)
Species: Homo sapiens
Database: ChEA3 tissue library, hematopoietic
Content: genes co-expressed with the factor in samples of this tissue

Co-expressed genes (300):
CTC-398G3.6, RP11-617O8.1, RP11-955H22.4, EN2, PCDHGB7, RP11-552J9.6, PMEL, DLEC1P1, BLZF2P, RPL21P133, TPI1P4, RP11-588L15.1, DPPA3P1, RP11-318K12.3, CYP2C8, GPRIN1, MAGED4, CCDC169-SOHLH2, RPL5P5, HEATR6, CTD-2342N23.2, PYDC1, RP5-837O21.2, RP11-386M24.1, RP11-133L14.2,
MTUS2, CTD-2272D18.2, ZNF600, CTC-512J12.6, NSDHL, TRAV31, YLPM1, BTBD8, NIPSNAP3B, MAGED4B, RP11-732A19.1, HMBOX1, GSTM4, SETD1A, RP11-139K1.2, BCL2L2, RPL7P39, AC006335.2, AC004980.8, ERVV-2, RP11-889L3.1, MBTD1, JAM2, GLUD1P6, CPN1,
NANOGNBP3, PSRC1, RHOQP1, RP4-562J12.1, RP11-313M3.1, RP11-417J1.3, ARL17A, DCANP1, AC114755.7, NAP1L2, RP11-652G5.2, ECSIT, RP11-541M12.3, TP53I3, RPL7P4, IL6R, EFCC1, CORIN, HOXA2, UBE2CP1, SOHLH2, OR7E37P, UTP6, MTMR9LP, RP11-213G2.1,
ZNF763, ORC1, CDV3P1, KRTAP11-1, GMPR2, RARRES2P6, RP11-87O11.1, RP11-96J15.1, SYNGR3, PI4KA, ABHD8, OR5B12, RP11-438N5.2, ACE3P, RP1-172I22.1, OR5AC1, KRTAP23-1, RP11-154D9.1, OR1P1, PRRT1, RP11-521P1.1, EEF1GP3, LRRC30, SLC20A1P2, OR4A19P,
RPL7P7, CTXN2, FGF17, URB2, LY6D, ANP32BP2, CTD-2151A2.2, RP11-460B17.1, OR10H4, OR5H3P, RP11-228G3.1, RP3-419C19.3, CTD-2183H9.7, MMP23B, OR2E1P, OR51B8P, NACC2, PRSS3P5, CFAP43, RBMY2NP, RP11-390F10.3, DNAJA1P2, RP11-84O12.3, HMGN1P6, RPL7P34,
FADS1, GALNS, DNAJC5, RP13-644M16.3, OR4A8, LILRP1, XXBAC-BPG34I8.3, RP3-340B19.5, KRTAP24-1, SDHCP1, ZNF664, SPINK14, RP11-19P22.2, RP11-69L16.3, POFUT3, TRAV18, AC011999.1, PCP4L1, SEC24D, PRR36, CH17-78J1.1, RP11-449H3.2, CMTM4, RNF138P2, TRIM60P13,
RP11-927P21.9, RP11-73B8.2, CELF2, MYOD1, CTD-2515C13.1, RP4-635A23.4, H3-4, RP5-1055C14.6, TMX2P1, SLC25A15P3, CALHM2, WARS2P1, RP11-1070B7.3, RP11-509P12.1, KIF27, GOLGA8F, KRT8P33, CTD-2007F2.1, ANAPC1, FAM8A4P, YWHAQP6, OR5AZ1P, TSPAN3, SGIP1, PARP1,
KPNB1, RP11-221H10.1, HSFY1P1, KRTAP12-1, PRPF40B, RP11-206P5.2, EIF3FP1, EPM2AIP1, FGD1, RP11-299A16.1, ZNRF2P3, RP11-655M14.14, OR8K5, RP3-450M14.1, ZCCHC13, RP11-170L3.2, POM121L12, CYP46A4P, YWHAEP1, SSU72L3, OR2A3P, KRTAP20-3, RP11-323K10.1, CTD-2593A12.2, BLTP2,
RP11-480N24.4, RP11-307N16.7, AC108463.2, RP11-697E23.1, CAMTA1, MSANTD2P1, RP11-737F10.1, RP11-517B11.6, ACSBG2, RNGTTP1, YEATS4, OR10Q1, OR4Q1P, OR4M1, PPM1G, MTND1P35, MIPEPP2, VDAC1P9, HNRNPRP2, SLC29A4P1, SPATA3, ASCL5, PHKG1P2, RP11-573C10.1, ASXL1,
RP11-19G24.2, TBX20, BBS2, TAF5L, HMGCR, DHCR24, ASCL4, RP3-389A20.5, NRN1, ABCB9, CTD-2522B17.8, AC009161.1, KRR1P1, HSPA8P13, SH3BGR, ABCF2P2, OR4A49P, XXBAC-B476C20.11, SEMA3E, SAA4, RP5-1115A15.2, DBIL5P2, CTD-2049O17.1, STRA8, APOOP3,
MAGEB6, MTND4P28, RP11-368M16.3, SYT14, POM121L3P, BRD9P2, RPL23AP31, AC090453.1, LYPD8, OR7E154P, RP11-696L21.2, KRT8P6, PTPN9, ARHGAP42P3, SERTAD3, GLULP3, RP11-690D19.4, NR1I2, RP11-1109M24.12, GNB1, AMD1, RP11-835E18.4, SCD, ADH7, RP11-75A9.1,
PRAMEF5, MTND4P27, OR4A5, PTP4A1P3, SEPTIN14P1, YWHAG, ELAVL1, HRAS, APOL2, C6orf136, OR51H2P, RP11-443I9.1, RP11-885B4.2, ERLIN1, SAFB2, LYSMD2, RP11-440D17.5, FASN, DHX15, HMGCS1, RPS27P22, FRG2JP, CENPVL3, HCG22, RP11-100G15.10
